angiotensin type II receptor activity
Sus scrofa, Gene Ontology annotations

An angiotensin receptor activity that acts via Gi protein coupling and cGMP (NO) generation, and may also act via additional signaling mechanisms.

Identifier: GO:0004945
Parent terms: is a angiotensin receptor activity
Aspect: molecular function
Evidence codes: IBA biological aspect of ancestor; IEA electronic annotation

Genes annotated directly (2):
- AGTR1 (angiotensin II receptor type 1): enables, IEA
- AGTR2 (angiotensin II receptor type 2): enables, IEA; IBA
